Transcription factor: FOXF1 (forkhead box F1)
Species: Homo sapiens
Database: ChEA3, ARCHS4 co-expression library
Content: the 300 genes whose expression follows the factor's most closely across public RNA-seq samples

Co-expressed genes (300):
FOXL1, PCF11, CHRM2, TRPA1, PDE5A, IGFBP5, CKAP4, PXDN, BDKRB2, MYLK, MRGPRF, COL6A3, CD248, DKK3, EFEMP2, GAS6, TCF21, ZNF469, EMILIN1, JCAD, NID2, QSOX1, CREB3L1, LPAR1, LRRC17,
COL6A1, EXT1, EHD2, CALU, COL6A2, TWSG1, COL12A1, LGALS1, BDKRB1, VEGFC, PCDH18, MXRA8, LTBP1, WNT5A, GALNT5, PAMR1, LOXL2, PARVA, VASN, DLC1, PALM2AKAP2, ADGRA2, COL1A1, FGF5, PCOLCE,
TMEM158, RAI14, SYDE1, GREM1, CAVIN1, DDR2, GPX8, TRHDE, ITGB1, MYL9, TPM4, WNT5B, TNFRSF11B, FOXD1, PCDHGB5, KANK2, CTHRC1, KDELR3, EI24, CCDC68, TIMP1, MFGE8, CLMP, F2R, SCARF2,
UACA, LAMB1, SEPTIN11, TRAM2, TGFB1I1, ACTN1, TIMP2, IRS1, CCN2, FAM114A1, P3H3, CCND1, TPM2, TBX3, MMP2, SERPINH1, CAVIN3, CALD1, TRNP1, CDH11, ARSJ, FKBP10, LOXL1, ECM1, TNFRSF10D,
NT5E, FSTL1, MRC2, TAGLN, FRMD6, PDGFRB, IGFBP6, SH3BP4, ADAMTS1, HEG1, CD151, LOX, THY1, VIM, EPAS1, IGFBP4, HOXB6, SLC35D1, TBX5, WLS, TMTC1, COL1A2, LAMC1, CD59, CHPF2,
CRIM1, FBLN5, HOXB5, ITGA1, TGFBI, COL4A2, RECK, KIRREL1, PLOD1, CLIC4, CAV1, CAPN2, SMTN, MMP14, GPC1, ANTXR1, IL6ST, WNT16, SPON2, TWIST2, RRBP1, LAYN, SNAI2, IGFBP7, INHBA,
PALLD, HGF, HRAS, WNT2, FBN1, GPR176, PDLIM7, MYO1C, ADAM9, NIBAN2, SLC12A4, SMURF2, RHBDF1, COL5A2, SH3PXD2A, TSPAN4, COL13A1, SNX18, IKBIP, ITGA2, OSMR, CSRP1, LARP6, RTL8C, OSR1,
COL5A1, FLNC, ITPRIPL2, TUBB6, EVA1B, MMP1, HDLBP, PLAU, LTBP2, FHL2, MARVELD1, LAMA4, RRAS, SEC61A1, NBL1, SHC1, APCDD1L, RCN1, TM9SF1, EVC, AMOTL2, RHOC, FN1, TEK, LATS2,
DRAM1, CDC50A, SCARA3, ANXA5, NSMCE1, TEAD1, GNG12, TMEM51, GLT8D2, COLEC10, IL11, FZD7, BCAR1, VCL, MYOF, ADAMTS12, RCN3, MFAP4, SMPD1, IRAG1, NID1, FZD2, ARHGEF17, ZC3H7B, PLIN3,
ITGB5, NEXN, FST, ATP2B4, ACO1, CDC42EP3, TAX1BP3, FILIP1L, KDELR2, HOXB3, SDF4, SPATS2L, MYL6, MGAT5, SPARC, PRRX2, C1R, FKBP9, ANGPTL2, PHLDA3, CYBRD1, MICAL2, CD44, CCN1, RAB11FIP5,
AFAP1, DCN, C1S, DSEL, GPSM1, ACTG2, LTBP4, PHLDA2, ANTXR2, BMP1, RBMS2, CCDC71L, ZCCHC24, SMAD3, DAB2, TEAD3, RAB34, SFRP1, MYH9, AHRR, PTPRK, DAP, ECE1, KLHL5, CYGB,
ASPH, THSD4, RTN4, BDNF, ARMC9, DLL4, LAMB2, SELENOM, RND3, SH3RF3, PHLDA1, TRIO, HMGA2, ABL1, HS3ST3A1, ARHGAP23, HIC1, THBS1, ZMAT3, MSRB3, CEMIP, LBH, SLC39A13, TOR4A, IL1R1
